# TG(14:0/22:5(7Z,10Z,13Z,16Z,19Z)/18:2(9Z,12Z))

Organism: Homo sapiens
Source: Harmonizome dataset HMDB Metabolites of Enzymes
Set type: metabolite
Association: protein-metabolite associations by manual literature curation
Measurement: association by literature curation

Genes (34):
- APOA1 (apolipoprotein A1)
- APOA4 (apolipoprotein A4)
- APOA5 (apolipoprotein A5)
- APOB (apolipoprotein B)
- APOC3 (apolipoprotein C3)
- APOE (apolipoprotein E)
- CD36 (CD36 molecule (CD36 blood group))
- CEL (carboxyl ester lipase)
- CES1 (carboxylesterase 1)
- CETP (cholesteryl ester transfer protein)
- CPT1A (carnitine palmitoyltransferase 1A)
- CPT1B (carnitine palmitoyltransferase 1B)
- CPT2 (carnitine palmitoyltransferase 2)
- DGAT1 (diacylglycerol O-acyltransferase 1)
- DGAT2 (diacylglycerol O-acyltransferase 2)
- LIPA (lipase A, lysosomal acid type)
- LIPC (lipase C, hepatic type)
- LIPE (lipase E, hormone sensitive type)
- LIPF (lipase F, gastric type)
- LIPG (lipase G, endothelial type)
- LPL (lipoprotein lipase)
- MGLL (monoglyceride lipase)
- MOGAT1 (monoacylglycerol O-acyltransferase 1)
- MOGAT2 (monoacylglycerol O-acyltransferase 2)
- MOGAT3 (monoacylglycerol O-acyltransferase 3)
- MTTP (microsomal triglyceride transfer protein)
- P4HB (prolyl 4-hydroxylase subunit beta)
- PLB1 (phospholipase B1)
- PNLIP (pancreatic lipase)
- PNLIPRP1 (pancreatic lipase related protein 1)
- PNLIPRP2 (pancreatic lipase related protein 2 (gene/pseudogene))
- PNPLA3 (patatin like domain 3, 1-acylglycerol-3-phosphate O-acyltransferase)
- PNPLA4 (patatin like domain 4, phospholipase and triacylglycerol lipase)
- SLC27A1 (solute carrier family 27 member 1)

Link: http://www.hmdb.ca/metabolites/HMDB42886
